# WRKY20 (AT4G26640)

Organism: Arabidopsis thaliana
Source: AGRIS AtRegNet

DAP-seq targets, PMID 27203113 (2016):
AT5G52530, ERO2, AT5G42440, ATPMEPCRD, AT3G13800, DIN2, ANT, AT3G49790, LOG6, AT4G03460, AT3G50620, AT5G44050, AT3G15600, AT2G33350, AT3G50170, NIP3;1, AT3G28430, MAPKKK14, AT1G51860, AT4G05060, AT5G67410, AT5G28830, MYB67, AT5G19700, AT1G80450,
AT4G11230, AT3G55790, AT5G24610, AT3G04990, MIR173, AT1G36800, AGO1, AT3G49930, AT4G39420, AT4G16630, AT1G49050, AT5G36240, AGL95, AT1G60830, AT3G53490, AT1G14570, AT3G23160, AT2G08986, AT5G65500, HSFB4, AT5G45280, AT4G36230, AT1G29850, RPS6, AT1G78190,
REV3, HSFB3, NDL2, PK3, AT2G34990, AT4G11790, AT1G76780, ELF5A-3, AT5G48605, SPPL5, DCL4, WRKY33, AT1G72490, CIP1, AT1G65490, ERO1, AT2G43610, AT1G26270, AT2G33780, RIP4, AT1G04684, CNX5, AT1G59910, NRT1:2, MEE23,
ECA3, AT4G11000, TET13, RPSAb, AT2G12640, AT4G02410, CRK5, AT3G18450, AT2G40113, AAC2, AT1G45760, SGT, RLP9, AT2G41342, AT2G44600, AT3G57280, TSD2, SAP5, NRPB3, AT2G13760, AT2G32295, AT5G10410, AT5G02550, AT1G80400, GAPCP-2,
AT3G13525, AT5G20060, AT4G31310, MAPKKK15, AT5G54400, AT1G13520, ESC, OPCL1, MCA1, AT5G03435, AT4G22580, DR4, EIL3, AT1G51805, ATRX, AT4G14450, NAS1, AT3G04721, AT1G30340, TET14, AT2G26230, AT3G26747, AT4G02940, LHT7, AT3G48205,
AT1G15830, AT5G14710, AT5G65130, UTR2, MRPL11, AT1G01100, ckl12, RD22, MYB87, RTFL4, ASG7, AT4G16195, ALP, WRKY53, AT2G39400, AT2G46690, AT5G27238, BS1, AT4G16870, HDH, EIN2, CXE20, TZP, CNBT1, AT5G23610,
POR C, AT5G13917, AZG1, AT3G13070, VSR6, PROT2, AT3G29773, AT5G28600, ACD5, AT1G48070, AT1G15190, BARS1, AT1G52050, RGF8, AT1G76070, AT3G17140, AT5G22270, AT4G22530, THO7, AT2G01023, CPZ, AT1G70160, SIP2;1, AT1G69050, AT5G45960,
BPC7, ABCG25, AT3G20030, NAK, AT1G66450, SEH, FTSH8, AT1G28640, TT2, AT1G61860, AT4G08850, CAX4, ATM2, IMPA-1, AT5MAT, AT1G56460, COX19-2, AT1G80831, AT1G26380, AT1G62301, AT3G07230, AT4G39952, IAA10, AT2G28920, ACS2,
AT4G30170, AT4G01245, AT1G52200, AT1G15885, AT5G54370, HDG3, RHM1, AT5G42050, GOX1, AT4G09870, Pol{lambda}, AT5G25440, AT1G19968, PCN, MYB29, AT1G46192, RPL24A, MES14, AT1G78850, GSA1, AT5G35753, AZG2, AT5G20310, AT2G23321, AT3G13310,
AT1G40104, AT5G05350, AT2G04500, AT1G17860, AT2G36632, AT1G21150, AT4G22030, AT5G14700, AT1G06135, IWS1, AT2G39530, AT1G47950, AT2G47680, WRKY28, SAUR9, AT5G23850, AT4G33760, TPP, AT1G53163, AT3G57480, AT3G06130, AT1G78310, ARR3, AT2G30710, SK32,
AT4G23215, AT1G08165, AT3G24190, LYK5, FDM1, ARFB1C, AT4G00005, AT2G19220, LDOX, AT5G38270, AT5G41170, AT3G49810, BSK9, ENGase85A, AT5G13250, AT2G39980, AT5G54148, AT1G67270, AT3G33130, EDA31, AT1G30320, ABCB24, AT4G29870, WRKY15, AT3G27150,
PIT1, CYP84A4, NCED5, AT1G26690, CARA, AT4G09850, AT5G28927, AT1G17010, AT2G05910, AT3G57460, AT3G33118, RBOHD, AT3G54500, CNGC17, ABCG21, RR19, CPK29, AT5G01710, MYB107, CPK17, PTR4, AT1G29320, AT4G35985, Hop1, CML43,
AT5G11090, AT5G48175, AT3G10430, AT1G35340, SHP1, TBL15, CYP721A1, LCR43, ANAC087, AT3G30390, AT1G06170, AT5G64120, PG2, APPR6, AT1G51900, AT5G07310, AT4G30350, RGXT2, GTR2, AT1G02740, SPL14, EXLA3, AT2G26270, AT4G27660, AT4G02250,
AHP1, WAT1, AT1G23000, AT3G41979, AT5G49780, GASA5, AT1G74870, AT3G07450, AT3G01360, AT5G38340, AT4G15960, VSR7, AT1G48640, AT2G32470, AT1G68940, ETT, TAP46, PIN6, AT2G13910, AT3G17090, AT4G32360, AT5G24040, PMR6, AT4G36500, AT3G24530,
AT3G59350, AT4G11200, PRE1, PP2C52, AT2G23200, CHX9, AT4G11580, AT5G38900, PPI2, AT1G76530, AT3G22060, ACA1, AT3G29152, AT5G57570, CYP72A7, MYB42, HAT3, AT2G39420, AT2G34740, PSK6, AT3G13594, CYCD6;1, AT1G56500, AT4G01516, AT1G11230,
AT3G46140, AT4G11190, AT3G55677, MMP, EXO70F1, AGP6, LBD19, D27, AGL31, AT5G46900, MIR159c, AT1G15800, AT1G77790, AT4G33910, AT3G03670, AT1G78060, PSAL, iPGAM2, AT2G42460, XTH4, CYP78A8, FLS4, LOX4, SPS1F, FBH2,
AT1G66710, AT1G12760, AT5G36930, AT3G21650, SYN2, AT3G14910, NAC044, HB26, ROPGEF6, AT1G30780, AT1G04360, LCR59, AT3G52480, AT3G02840, AT2G07180, AT4G08691, WRKY71, AT1G26470, LECRKA4.1, AT1G07476, AT4G20000, AT5G14860, TIP1;3, LPA1, AT2G21110,
AT1G59710, ZIP5, AT5G21280, AT5G42250, AT1G02610, AT3G58720, AT5G54860, AT2G45220, AT2G18690, AT5G13900, AT5G57370, AT1G56140, AT5G62350, CYP82C3, AT1G10900, AT5G38310, AT1G60380, PSY1R, AT2G16530, AT5G59070, AT4G00200, AT2G40995, AT3G51890, WAKL2, AT1G53710,
AT4G33830, AT5G65650, AT1G05136, AT2G06025, AT5G53110, SNL4, BGLU31, PA200, AT5G67020, AT2G38010, AT1G22810, AT1G26850, SRO5, AT3G60940, MED10A, AT4G29710, RAN1, PP2-B14, AT1G65690, FAS2, GRP2B, AT3G50860, ADT4, CRCK3, AT2G16905,
AT2G23710, ETP1, AT4G23730, AT3G54520, AT4G16141, AT1G55928, GulLO2, AT1G27921, GDH1, MYB96, AT5G56960, LGT8, SERK5, AT2G45750, LAC5, HA2, XTH15, AT2G31810, AT3G62200, AT1G25460, CPSRP54, AT3G54740, AT1G78780, AT5G48560, DELTA-OAT,
AT2G45610, CRK14, AT5G46295, AT4G31230, AT5G37480, AT1G43624, AT3G04700, AT2G20350, GYRB2, AT2G45670, BAK1, NTMC2T4, LCR84, ATB' GAMMA, AT5G51300, GSA2, RLP5, AT1G63580, AT2G39640, IGMT4, AT5G49560, AT3G50340, AT4G06534, AT5G38160, AT4G10050,
G6PD6, AT4G22990, AT4G11521, ATSYTF, AT5G63168, PRP39, AT1G17147, GA2OX4, ABI1, NHL25, AT5G05140, AT5G29635, AT1G10745, SWEET3, AT2G37070, AT5G37474, AT1G34160, AT1G58590, AT1G03370, CB5-A, AT2G03821, HAE, MIR166e, TMO6, AT1G10705,
AT1G55700, EMB3114, AT3G01513, AT1G66780, EFE, RGP1, CRK10, AT1G68110, AT1G68220, PAP5, AT3G42970, AT3G07273, AT5G13825, AGL97, XND1, AT1G51310, AT4G16530, CK1, VCL1, AT3G49270, AT1G55770, LIG1, AT1G22767, AT3G29785, AT2G16660,
AT2G41550, AT5G03640, AT4G15260, GLIP2, AT5G18310, SLY2, AT1G34570, AT3G45935, AT1G26773, KTI1, AT5G25280, CYP81D8, AT2G41780, AT2G42480, AT3G13500, AT1G27695, AT4G33620, LCV2, DL1D, AT2G13146, AT1G15400, CDT1B, AT1G60420, BGLU27, AT3G50050,
AT3G45095, AT1G75710, AT1G54700, AT5G05190, IAR1, AT4G26480, AT1G28680, PUB18, AT1G07485, AT4G11300, AT1G09750, SWEET7, BT2, ZFN2, TPK1, AT3G17150, AT2G18115, AT2G39410, AT3G55050, AT4G24060, AT2G41830, HB4, NOP56, AT3G59765, AT3G17225,
AT1G67410, AT4G21865, AT3G48020, CYP81F3, STN7, AT1G49800, AT5G24340, AT1G55535, AT2G41640, AT3G07260, BXL3, AT4G20006, RABA2D, ABCG12, TBL32, UCC2, NPY5, AAP4, AT3G57700, AT3G48440, AT1G11200, AT1G66480, AT3G50300, ZAT6, AT3G61310,
AT1G47480, ABI3, AT4G04972, AT5G25100, ABCG41, AT3G53810, AT3G03930, AT5G65920, CYP71B7, AT3G56300, LPR1, AT2G45630, AT1G35537, CYP96A13, GA20OX3, AGP16, AT5G01712, POLA2, LBD26, AT1G32970, LCR12, AT1G23350, AT5G59500, AT3G12955, AT1G76600,
AT5G13560, AT5G15740, LCR60, EMB975, WRKY40, AT5G59410, AT1G59865, AT3G58520, AT3G20760, IRX1, AT5G62560, FDM4, BSK2, TOPP1, ZW18, AT2G16760, AT3G20975, ABCB1, AT3G62990, AT3G22920, AT3G43240, YUC5, MTM1, NiaP, OPT9,
WRKY23, AT3G29690, AT2G25409, AT5G36925, TH9, AT5G53486, AT5G23180, AT3G33187, RTFL1, ACLA-1, AT1G67060, AT5G43550, CPK5, AT5G49110, ABR1, AMT1;2, AT2G27160, AT1G34320, CAMS1, AT2G02210, ACS8, AT1G21920, GH9B16, MYB11, AT1G19380,
AT2G37220, AT5G47070, AT3G25680, HAOX1, WRKY72, AT1G14730, AT5G08240, AT1G70740, AT3G43715, CUC2, AT1G57650, AT1G62660, AT1G01180, AT4G37022, ATATH8, AT5G28253, CCX4, AT2G35390, ARR4, WRKY41, AT3G59260, RKD3, AT4G34420, DLAH, AT5G14940,
AT3G16510, AT2G15690, AT4G01110, AT3G33030, DRIP1, NAS2, CYP702A7P, AT4G34150, AT3G55470, AT1G10040, AT2G31730, AT5G03390, AT3G52870, AT1G07175, AT5G52145, PES2, AT1G70990, UGP1, AT5G24230, SCRL9, AT4G04985, AT2G27320, AT4G32560, AT3G19430, AT5G11250,
CNI1, AT3G53600, AT4G09950, AT1G30150, BAM7, AT1G70050, AT4G17690, AT1G68845, RBP31, AT5G61890, AT4G00810, FLA13, FANCM, AT4G27400, FRUCT5, AT3G59940, AT5G04920, AT4G24050, AT1G06923, AT5G25820, AT3G60480, AT4G20770, ZF1, PMEPCRF, AT1G51823,
AT1G69890, AT5G08670, CNGC3, CRK23, PSD1, SULTR2;1, AT5G59540, GMI1, DD18, AT5G06370, ESK1, AT5G65170, AT4G33690, AT4G39060, EHD2, GH3.17, AT1G65850, LOG5, PMSR2, AT1G09620, AT1G69980, NLA, AT5G24620, TRX2, PSAD-2,
MUR4, PUB26, AT5G32450, AT2G03510, AT1G02380, AT1G30720, AT5G64541, CPSF160, RE2, RPL23AA, RR24, MYB41, AT4G39580, AT3G48209, RBP47C, PTR3, SAMC1, CA2, EDA40, LCR24, AGL66, AT4G34950, AT2G17340, FQR1, AT5G55610,
GH9B17, AT3G07200, AT1G76360, AT5G19350, AT1G30860, SPDS3, AT2G36680, CINV2, AT4G13500, bZIP2, CWINV5, AT1G17640, AT1G74120, AT3G50200, ABF4, FLA1, ZF2, AT1G73860, AT5G66490, AT5G29613, AT1G24068, MKS1, DREB2C, cPT1, AT5G44585,
AT3G29725, WRKY48, AT4G26380, AT5G22870, AT3G15357, MLO12, AT3G26910, AT2G11910, AT5G21950, AT1G74750, AT1G72890, AT3G61610, MYB104, AT3G30733, CYP81D7, AT1G07580, TBL7, AT5G55056, AT1G70420, AT3G29034, AT2G14880, GRI, AT2G33760, AT2G05133, AT5G30380,
AT3G19250, TRM21, OPT7, CAT7, AT3G11560, WAG2, AT1G04330, EXT4, ELF4-L4, AT5G12340, AT2G03100, TBP1, AT2G39210, AT3G12910, AT2G28080, AT5G42330, AT3G24780, RGD3, AT5G47225, AT1G75590, BGLU46, AT2G41380, AT5G52410, AT2G32340, SAUR21,
AT4G26830, AT3G50990, AT1G08210, AT5G39000, AT1G43895, MYB51, CYCT1;3, A/N-InvC, AT5G04690, EXO70E2, AT3G14740, AT3G21300, DML2, GulLO3, AT4G19570, UMAMIT44, AT1G74360, AT2G10330, AT4G29270, TPS8, AT5G12300, CP1, AT3G04140, TBL28, GPAT6,
ARCK1, AT4G33040, GH9C3, RABA1f, CYP705A15, AT3G03845, AT2G28810, AT5G06990, RK1, OXS2, SSL3, AT1G13680, MIR869, AT2G18162, AT1G53430, ABCG1, AT5G12850, ZF14, ARIA, ERF-1, SPL1, AT2G40745, AT5G60615, SIP1, EXO70C2,
AT2G36410, AT1G36445, AT5G53135, EDS5, MEE18, NCED3, AT1G45207, AT2G14870, AT5G27700, SBT4.12, LOG3, PP2C5, AT3G61270, AT3G29000, AT3G50280, MEK1, ERF9, WAVH2, TOC64-III, HB-2, AT4G29780, AT5G46080, AT4G04296, AT1G62310, GRP2,
AT3G12950, AT3G16060, RALFL21, AT1G33440, AT5G13890, PUM13, CAT1, AT3G52520, AT5G65370, FRK1, AT4G25692, CB5-C, TPPD, PER4, AT5G51795, AT1G28250, GLR3.3, F8H, AT4G38030, AT3G45690, UMAMIT24, EMB2744, BOU, EXO70H1, GDU5,
MAPKKK13, AT1G71730, AT5G67340, AT4G05049, AT5G44920, AT5G43420, AT4G29750, JAZ10, AT5G40510, AT5G51180, FKF1, AT1G48120, AT2G18420, CRL2, MTPA2, AT1G59550, HAT14, TBL8, GATA5, PEPR1, AT3G58310, AT3G45440, ALD1, DET3, SNAP33,
AT5G39020, AT4G06632, AT5G31804, AT1G05577, AT1G59660, UBP1B, NodGS, KUP6, Cand3, AT1G43980, CPK21, AT1G33610, AT3G15518, CYP82F1, AT1G71691, AT2G37980, AT1G26620, AT5G42960, AT3G48420, WAKL4, AT3G57350, AT3G15534, AT3G13590, AT3G01830, AT4G19360,
AT3G56880, APY1, CYP86A7, AT4G37620, RGL2, CAT4, AT5G66590, AT2G12410, AT1G77270, LOX1, OCT6, AT2G06822, CYP71A12, AT1G62370, AT3G26770, AT3G22072, AT4G10520, IDL2, AT1G29360, AT5G18210, G18F, BAG2, AT1G71870, ZPR1, NOL,
MYB2, FBW2, RLP52, MIR160a, AT3G28950, AT1G74790, TCP20, WRKY7, LOG1, AT1G20480, EXO70E1, AT5G11970, AT4G12065, CSN5A, FRS4, AT1G56480, HB-3, CPK31, AT1G77550, AT1G67130, AMP1, AT5G19050, AT3G44610, SEP1, IPT5,
AT2G14878, AT5G27095, AT3G12900, RTFL2, LOX3, PAT1, AT3G25720, AT3G25600, CER9, AT5G16380, AT2G40230, AT3G47400, AT2G18480, AT3G32917, AT1G02391, AT2G33847, AT1G04171, CES101, PHT1;4, AT3G12915, ABCB17, AT5G65490, HSK, GSO1, AT3G10720,
AT1G54890, AT4G17580, NST-K1, AT1G30700, AT5G21050, TRM23, SEH1H, AT1G49032, AT1G02360, AT5G51730, UBA 2, DAR3, AT1G10180, AT4G32640, ACS5, IQD19, AT5G03490, AT2G01560, CDS2, AT4G23760, ASB1, AT4G12423, NSL1, AT2G38160, MMD1,
MYB98, AT2G11891, RPK1, LAC10, AT3G28580, GRP19, RKF1, PDK, AT5G47250, AT3G60700, ORP2A, AT1G11670, AT5G37330, AT5G23510, AT1G07650, AT5G27980, AT4G24310, AT3G01142, ERS1, VAMP725, MGP, AT3G49950, YDA, pEARLI4, HLECRK,
AT5G66790, AT5G51270, VPS26A, CYP710A3, AT3G04750, AT3G10250, AT4G11930, AT2G24130, GSTU10, AT1G15490, AT5G20852, AT3G14840, AT5G60680, AT1G64405, AT2G17760, LACS4, AT1G64890, emb2731, MAX2, HEMA2, AT2G25460, AT1G67620, AT5G23760, AT3G10260, AT5G01130,
LYM2, AT1G12190, AT5G60750, AT3G27390, RFC3, OBP4, SD2-5, MKK2, THY-2, AT3G57100, AT3G55940, LBD9, AT3G32047, NUDT8, LBD25, ATMAP65-6, AT4G15053, AT5G46720, AT1G76970, AT3G56550, AT1G11925, AT5G42830, AT5G62610, BCA4, MYB23,
AT2G03900, MYB99, AT3G50040, AT5G41100, AT5G54050, AT4G14370, AT2G46550, ACS9, GRF4, AT2G26380, KAN3, AT4G37483, KTF1, AT4G30640, HMGS, NAC053, AT4G37250, AT5G41420, AT5G35540, ESP, AT1G01660, AT2G31345, AT3G25240, AT5G37442, AT4G38660,
AGC2-1, AT3G58975, AT5G67411, TPPJ, AT4G40065, NUDX25, AT2G22510, FD3, AT5G03795, RLP2, NAC046, AT3G33058, AT5G29024, AT5G57535, HAT22, SAG24, AT4G28170, HB18, AT1G70430, PLL4, AT1G05370, AT5G51310, AT3G02790, AT1G27120, GATL4,
AT4G13360, PDCB4, PP2-A7, AT3G20360, AT3G26720, HVA22J, CPK27, TOM3, WAKL5, CERK1, CRK1, AT5G16280, AT2G37700, AT3G47543, DWF1, ATSAC1B, AT2G39920, PSAD-1, PFD3, CMPG2, AT1G11320, PID, WRKY17, AT5G10695, AT1G66180,
AT3G53190, AT5G35460, AT3G19940, APTX, AT5G13600, AT4G04670, HAC4, AT1G68440, AT5G52030, AT5G57785, AT3G09830, AT3G52030, GRF3, AT5G37490, AT3G01380, NUB, PBP1, AT3G53950, RSY3, PERK2, SPL12, AT4G02340, CID9, PDLP2, PUB12,
WRKY8, AT2G41050, AT4G05018, TRY, AT5G21090, AT1G06840, AT1G12380, ORP4A, AT4G00890, P5CS1, AT4G21650, PEN2, AT1G55450, RIN4, AT5G07315, AT1G77290, RABA2c, RUP2, RTL1, GRF10, AT5G51800, AT5G60310, IPP2, AT3G28850, RR3,
AT2G40920, AT4G10220, ROPGEF1, SOS2, IQD25, AT1G16170, AT5G46910, AT5G60710, AT5G49170, HB30, AT1G51850, AT5G63500, AT2G46940, PSK4, AAP5, AT1G32120, AT5G51590, ACO3, ROC1, emb1345, AT2G36440, AT1G27100, AT5G18460, ATMND1, CGLD27,
CYP86A2, PYD1, AT5G46890, AT3G62650, UBP11, PME61, AT5G23520, AT1G78922, AT2G12500, CYP81D3, MVD1, ACI1, AT2G33930, MT1B, CuAO1, EMB2766, ATTPPA, AT2G28510, LACS1, AT1G51790, CLE27, HB16, NIMIN1, AT2G03580, SHV3,
AT2G40250, TIP4;1, AT3G21320, AT4G09625, AT4G13440, AT1G21520, IDD12, PDE337, AT3G14025, GSR 1, AT4G18670, AT4G32140, AT5G57230, AL3, AT5G46260, HGO, PAB3, YSL3, AT3G60540, AT2G46535, RTV1, AT3G47830, DRB5, PRA1.B6, MUM4,
AT1G35300, AT1G33590, AGD9, AT1G21580, MPK2, AT5G59990, AT3G48710, AT1G45832, AT3G22030, LOX2, AT4G11320, AT4G35240, AT4G01460, NHL3, scpl50, AT3G21770, AT3G22430, TRN2, PROPEP3, AT2G36860, AT5G24080, AT5G54460, AT3G18773, AT4G20920, AT3G54790,
AT1G66553, RLP4, AT4G28703, AT3G15310, AT3G03828, LOV1, HB17, AT5G06660, AT2G43890, AT5G21940, IAA7, PSF1, AT2G28540, UGT72E1, AT4G19220, AT4G25090, LTL1, GLIP5, MIM, AT1G32700, CLC2, LCR16, MAPKKK5, AT1G13609, AT1G53350,
SCE1, NAC090, AT5G05090, AT5G55560, WOX14, LUT2, IAA28, AT5G25415, AT1G63740, AT1G69250, AT3G03852, AT5G13950, Cand6, AT5G55350, AT5G11660, AT5G66390, AT1G47790, LCR61, CBL5, AT4G28706, AT5G10190, scpl18, AT3G47380, WRKY47, AT5G01670,
GLP8, AT1G23330, AT5G67430, RLP33, SPHK2, TPR10, HCF152, AT2G21905, MAP1B, AT1G23830, CSLD2, AT3G12410, ENP, AT3G03680, WRKY11, OPT8, PPX2, PIRL1, AT3G48660, AT4G32105, AT5G32925, AT4G13550, CLV1, LHCA4, AT1G08270,
AT4G19370, AT1G65500, AT2G28940, UGT71D1, AT3G63070, AT1G05575, AT2G06760, AT3G20270, AT4G16840, AT5G43211, ACYB-2, AT1G50450, AT1G14340, AT1G36622, MYBL2, AT1G10050, AT5G55132, NPR4, AT5G25050, NAKR2, ATR2, AT2G36180, AT1G49560, AIR3, AT3G60370,
ABCB11, AT1G77655, AT3G61950, CNGC8, AT4G39830, AT4G27270, AT5G28288, AT4G06750, AT3G11640, CYP83A1, AT4G03965, AT1G12890, IAA30, AT3G49370, AT1G11370, SZF1, AT5G40680, RMA2, RABA1b, AT1G15530, AT4G01960, AT2G43620, AT3G03855, RGTA2, AT3G06620,
WRKY51, AT1G20490, MIR827, AT5G25930, AT1G10455, AT1G55207, AT3G20160, CYP735A2, GSTF7, TAF6B, AT1G09195, NAC1, AT3G29636, AT1G35570, SPA3, RMR1, AT1G74780, AT3G52535, AT1G07190, ARR11, LAF3, AT1G36970, AT5G58150, AT4G14990, AT4G27640,
AT1G05085, AT5G12220, RHM3, GRF6, AT5G39430, AT4G19930, AT2G02205, AUX1, AT3G05050, UVR8, GLR5, AT4G20080, RPM1, AKN2, AT5G51400, AT3G16565, AT1G13240, AT2G05760, AT4G15270, RHS19, MYB116, AT2G14590, CCR2, RS3, GS2,
AT1G61660, AT2G29790, IQD26, AT4G10980, BSL1, AT1G76440, emb1513, AT4G26255, AT3G17410, KEA6, AT3G51360, AT1G31310, KCS1, AT5G64880, AT1G65486, AT1G28840, AT3G63095, RAV2, GH9B10, ACS6, MIR165a, AT1G36070, HWI1, AT3G17110, CIPK12,
MAKR5, AT4G27657, NPC3, CSLA11, RTFL8, WRKY27, AT1G67510, AT2G31820, AT4G33920, CYP86A1, E2F3, BBX28, AT3G42792, AT5G55180, GRX4, AT2G24735, AT5G03700, AT3G51440, AT1G69030, AT1G72530, ABCI17, AT1G28280, CYP78A9, AT5G28894, NGA3,
AT5G62260, AT5G44575, AT1G51645, XYL1, AT5G51812, AT3G16940, AT5G24690, AT5G53030, AT5G49990, AT2G03250, RLP36, AT3G17780, AT1G60783, GID1B, PRE5, AT2G23450, AT1G73440, CYP705A1, AT5G55100, CARB, PTF1, AT3G58420, AT5G60530, AT3G50120, ACD6,
AT1G23710, XT2, AT4G27852, AT5G48730, AT1G20380, WTF9, ORP3C, PHT1;3, AT1G34300, AT5G38990, ROPGEF11, NAP1;3, AT3G17850, AT5G42420, SHN2, OBP2, UBC33, LTI78, PUX4, AT1G30730, AT1G11050, AT2G12680, AT4G08263, AT3G60200, SOFL1,
AT1G30660, AT1G73740, NIA1, AT4G34180, AT3G13820, c-NAD-MDH1, AT1G10090, AT2G42060, AT3G30705, AT1G79870, AT4G22840, AT2G38550, NRPB12, AT4G04480, SOBIR1, AT1G78530, LTI65, ABCI19, AT3G55780, AT4G04730, LPR2, LAC11, AT3G01960, GGT1, AT1G07160,
AT1G79740, AT1G28390, AT5G08650, LUL3, AT4G06619, IQD22, CYP78A5, FC2, AT5G46950, GRP3S, AT2G15780, AT2G38870, CRK31, CKX7, AT2G33255, DABB1, AT1G52900, AT3G27360, AT4G05310, AT4G15060, AT5G05060, AT4G24290, KNAT5, RPS4, SDR3,
AT2G46150, AT2G25450, PRR5, FRO5, IAA2, AT3G19010, AT1G18270, AT5G28310, TEM1, GRP14, AT5G34854, AT5G35370, AT1G18382, WRKY30, TLP7, AT5G44090, CRF2, AT5G41612, ATPMEPCRC, MTHFR2, AT5G03370, XF1, VTC5, CESA1, AT1G70220,
AT1G52110, AT1G78860, AT1G49030, AT4G39840, AT1G73160, AT2G28440, AT1G12423, AT4G09420, AT3G47110, AT3G61870, YLS5, MGP3, AT1G03030, GATA16, sks8, YUC3, ZIP9, AT1G79245, AT5G51490, AT3G43850, VEL1, PBL1, RLP19, AT5G29210, AFP3,
AT2G24693, MYB86, AT5G04760, STZ, AT3G04220, AT1G44760, RRA3, MYB28, AT2G44220, AT3G46680, AT4G17440, MTM2, AT4G28900, AT5G51340, AT3G13880, AT1G23840, AT1G14170, PRA1.G2, AT5G40590, AT3G48980, AT1G47400, MYB92, AT5G10310, HAP6, AT1G05700,
AT2G26240, GCS1, AT2G40820, AT3G62080, AT3G46110, PRORP3, AT5G61350, NIP4;2, bZIP58, AAT1, AT3G28510, CLPP4, AT1G13485, ENODL18, AT1G74450, LCR17, AT2G23360, AT3G54680, AT1G01453, DOF1, ATHAL3B, AT1G11210, AGD8, PUB25, FT,
AT5G39770, AT1G75163, AT3G48960, AT1G48980, GIL1, VSR5, AT2G20835, GPAT1, TADA, PHT1;8, ATRER1C1, AT2G29010, IPT1, AT4G04745, AT2G30780, MYB63, AT1G53380, AT5G10890, AT2G43690, IRX12, MYB10, AT1G13550, VHA-A, AT1G01471, QRT2,
AT5G44270, AT5G23430, AT2G33140, AT4G23364, AT2G44500, AT5G35207, RABA1e, GAE1, AT4G01860, AT3G19400, AT1G11160, AT5G40690, AT4G18596, emb2746, CEF, AT1G13820, FRO2, AT4G40070, AT5G52800, AT2G07170, AT2G47640, AT5G59450, AT3G59150, HO4, AT4G18940,
ABCG16, AT4G11630, PAP14, ORC1B, AT5G25170, AT3G62840, AT5G54720, AT3G20980, AT1G09400, AT1G21930, ATNTH1, CAS1, OSB3, AT1G72125, AT1G23560, AT3G42550, BAM1, RIPK, CAD1, AT5G65166, AT1G09980, AT5G67510, AT3G27950, AT4G22640, AT1G04501,
AT1G36350, AT1G19240, AT3G52170, RRS1, XTH2, PGP1, CYP705A20, AT2G03955, GBF3, AT1G72060, AT1G77520, AT1G63480, CYP78A7, AT3G15250, AT2G04740, XIH, AT2G33710, GGPS4, AT5G04310, GEA6, AT5G37540, MAF1, AT3G29033, AT4G20730, AT1G61620,
DIN9, cwINV4, HAT2, RRTF1, AT1G63830, TAF4B, AGP11, AT4G24160, HSL1, RABC2b, AT1G52930, AT4G01210, AT1G76800, AT1G76994, AT2G36040, AT2G47740
